Pathway: BIOCARTA_SAM68_PATHWAY
Species: Rattus norvegicus
Database: MSigDB C2, Enrichment Map gene sets
Note: members projected from human orthologs

Genes (6):
Cdk1, Hras, Khdrbs1, Mapk1, Mapk3, Rasa1
